vasopressin
Rattus norvegicus, DrugCentral

Targets (4):
- Avpr1a (arginine vasopressin receptor 1A): pKd 9.19; gpcr
- Avpr2 (arginine vasopressin receptor 2): pKi 9.35; gpcr
- Oxtr (oxytocin receptor): pKi 8.93; gpcr
- Avpr1b (arginine vasopressin receptor 1B): pKi 9.54; gpcr
